Phf21a
Mus musculus, miEAA, miRTarBase mature

microRNAs (2):
- mmu-miR-223-3p
- mmu-miR-5101
